# monopolar actin cortical patch localization to old end

Organism: Schizosaccharomyces pombe
Source: PomBase single-locus phenotype annotations

A physical cellular phenotype observed in the vegetative growth phase of the life cycle in which actin cortical patches are localized to only the old end of a cell following cell division.

Genes whose perturbation gives this phenotype (6):
- cdc10 (DNA-binding transcription factor, MBF transcription factor complex subunit Cdc10): cdc10-V50 (amino_acid_mutation, Not assayed or wild type, microscopy) PMID:9573052
- cwg2 (geranylgeranyltransferase type 1 beta subunit Cwg2): cwg2-1 (amino_acid_mutation, Not assayed or wild type, microscopy) PMID:9781874
- rgf1 (RhoGEF family guanine nucleotide exchange factor Rgf1): rgf1delta (deletion, cell growth assay) PMID:16421249
- shk1 (PAK-like kinase Shk1): orb2-34 (unknown, Not assayed or wild type, microscopy) PMID:10574765
- ssp1 (calcium/calmodulin-dependent (CaMKK) protein kinase Ssp1): ssp1-31 (unknown, Not assayed or wild type, microscopy) PMID:7628434; ssp1delta (deletion, microscopy) PMID:7628434
- tbf1 (DNA-binding factor Trf1): tbf1delta (deletion, microscopy) PMID:19074598

Identifier: FYPO:0001397
Synonyms: monopolar actin cortical patch localisation to old end; monopolar actin cortical patch localization to old end during vegetative growth; monopolar actin patch localization to old end; monopolar F-actin patch localization to old end
Parent terms: is a monopolar actin cortical patch localization during vegetative growth
